Phenotype: interrenal gland
Species: Danio rerio
Database: ZFIN single-gene phenotypes, by affected structure or process
Description: An bilobed multi-tissue structure lateral to the notochord composed of an epithelium consisting of steroid producing cells interposed with chromaffin cells.  The interrenal gland is embedded within the head kidney.  The interrenal gland is the zebrafish functional equivalent of the mammalian adrenal cortex.
Identifier: ZFA:0001345
Parent terms: is a anatomical entity; is a multi-tissue structure; part of head kidney
Child terms with annotated genes: interrenal vessel (3)
Aspect: zebrafish anatomy

Genes whose perturbation gives this phenotype (10):
- abcd1 (ATP binding cassette subfamily D member 1): (decreased size) abcd1<sa509/sa509> ZDB-PUB-170916-8
- cyp11c1 (cytochrome P450, family 11, subfamily C, polypeptide 1): (increased distribution) cyp11c1<ihb284/ihb284> (AB) ZDB-PUB-200403-205
- cyp17a2 (cytochrome P450, family 17, subfamily A, polypeptide 2): (increased amount) cyp17a2<zf3680/zf3680> (AB) ZDB-PUB-220624-2; (increased size) cyp17a2<zf3680/zf3680> (AB) ZDB-PUB-220624-2
- cyp21a2 (cytochrome P450 family 21 subfamily A member 2): (increased size) cyp21a2<uob2122/uob2122> ZDB-PUB-170923-1; (hyperplastic) cyp21a2<uob2122/uob2122> ZDB-PUB-170923-1; (increased distribution) cyp21a2<uob2122/uob2122> ZDB-PUB-170923-1
- fdx1b (ferredoxin 1b): (increased size) fdx1b<uob205/uob205> ZDB-PUB-180930-1; (increased distribution) fdx1b<uob205/uob205> ZDB-PUB-180930-1; (hyperplastic) fdx1b<uob205/uob205> ZDB-PUB-180930-1
- fn1a (fibronectin 1a): (mislocalised) fn1a<kt259/kt259> ZDB-PUB-130211-6; (steroid biosynthetic process decreased occurrence) fn1a<kt259/kt259> ZDB-PUB-130211-6
- klf2a (KLF transcription factor 2a): (epithelial to mesenchymal transition decreased occurrence) zf346Tg + MO1-klf2a ZDB-PUB-140924-1; (animal organ morphogenesis process quality) WT + MO1-klf2a ZDB-PUB-140924-1; (animal organ morphogenesis process quality) s843Tg + MO1-klf2a ZDB-PUB-140924-1; 1 more
- mmp2 (matrix metallopeptidase 2): (position) s843Tg + MO3-mmp2 ZDB-PUB-140924-1; (animal organ morphogenesis process quality) WT + MO3-mmp2 ZDB-PUB-140924-1; (animal organ morphogenesis process quality) s843Tg + MO3-mmp2 ZDB-PUB-140924-1; 1 more
- pomca (proopiomelanocortin a): (decreased size) pomca<ihb408/ihb408> (AB) ZDB-PUB-220624-2; (decreased amount) pomca<ihb408/ihb408> (AB) ZDB-PUB-220624-2; (decreased distribution) pomca<ihb409/ihb409> ZDB-PUB-190627-11; 1 more
- tnnt2a (troponin T type 2a (cardiac)): (position) li1Tg + MO1-tnnt2a ZDB-PUB-140924-1; (epithelial to mesenchymal transition decreased occurrence) zf346Tg + MO1-tnnt2a ZDB-PUB-140924-1; (animal organ morphogenesis process quality) WT + MO1-tnnt2a ZDB-PUB-140924-1

Further genes annotated to more specific terms (2):
nr5a1a, nr5a1b
